Organism: Mus musculus
Source: miEAA, miRTarBase mature

microRNAs (27):
- mmu-miR-10a-5p
- mmu-miR-10b-5p
- mmu-miR-1195
- mmu-miR-1199-5p
- mmu-miR-139-5p
- mmu-miR-1946a
- mmu-miR-1946b
- mmu-miR-298-5p
- mmu-miR-3082-5p
- mmu-miR-3089-5p
- mmu-miR-339-5p
- mmu-miR-34a-5p
- mmu-miR-34b-5p
- mmu-miR-34c-5p
- mmu-miR-449a-5p
- mmu-miR-449b
- mmu-miR-449c-5p
- mmu-miR-511-5p
- mmu-miR-5135
- mmu-miR-532-5p
- mmu-miR-546
- mmu-miR-665-3p
- mmu-miR-690
- mmu-miR-706
- mmu-miR-709
- mmu-miR-759
- mmu-miR-804

microRNA set: Dnase2a
